Episodic Ataxia
Homo sapiens, Enrichr library DisGeNET

Set type: genes associated with a disease
Resource: https://www.disgenet.org

Genes (23):
ATP1A2, ATP1A3, ATXN1, ATXN8OS, CACNA1A, CACNB4, CASP3, CD69, DARS2, FGF14, FXN, KCNA1, KCNA3, OTC, PDHA1, PNKD, PRRT2, SCN2A, SLC1A3, SLC2A1, SLC6A19, TWNK, UBR4
